regulation of intrinsic apoptotic signaling pathway in response to osmotic stress by p53 class mediator
Mus musculus, Gene Ontology annotations

Any process that modulates the frequency, rate or extent of intrinsic apoptotic signaling pathway in response to osmotic stress by p53 class mediator.

Identifier: GO:1902238
Parent terms: is a regulation of intrinsic apoptotic signaling pathway in response to osmotic stress; is a regulation of intrinsic apoptotic signaling pathway by p53 class mediator
Regulates: regulates intrinsic apoptotic signaling pathway in response to osmotic stress by p53 class mediator
Child terms with annotated genes: negative regulation of intrinsic apoptotic signaling pathway in response to osmotic stress by p53 class mediator (1)
Aspect: biological process
Evidence codes: IMP mutant phenotype

Genes annotated directly (2):
- Tifab (TRAF-interacting protein with forkhead-associated domain, family member B): acts upstream of or within, IMP (occurs in hematopoietic stem cell) PMID:32101751
- Usp15 (ubiquitin specific peptidase 15): acts upstream of or within, IMP (occurs in hematopoietic stem cell) PMID:32101751

Further genes annotated to more specific terms (1):
- Bdkrb2 (bradykinin receptor, beta 2)
